SOS1
Homo sapiens, miEAA, miRTarBase mature

microRNAs (26):
- hsa-miR-6715a-3p
- hsa-miR-466
- hsa-miR-433-5p
- hsa-miR-216a-3p
- hsa-miR-146a-5p
- hsa-miR-548an
- hsa-miR-196b-3p
- hsa-miR-27a-3p
- hsa-miR-5011-5p
- hsa-miR-4801
- hsa-miR-4325
- hsa-miR-1178-3p
- hsa-miR-128-3p
- hsa-miR-4691-3p
- hsa-miR-4789-5p
- hsa-miR-124-3p
- hsa-miR-4789-3p
- hsa-miR-3613-3p
- hsa-miR-4731-3p
- hsa-miR-27b-3p
- hsa-miR-4643
- hsa-miR-3681-3p
- hsa-miR-5089-3p
- hsa-miR-3157-5p
- hsa-miR-23b-3p
- hsa-miR-5571-5p
